Organism: Homo sapiens
Source: DoRothEA
Confidence scale: A (highest, curated) to E (lowest, predicted from motifs or co-expression)

Confidence B, negative mode of regulation (14):
TECR PXN GRHL2 FLNA ITGB1 CDH1 CSRP1 AR ITGB4 PHLDB1 SLC25A10 LAMC2 PKP3 LAD1

Confidence B, positive mode of regulation (1):
SPRR1B

Transcription factor: ZEB1 (zinc finger E-box binding homeobox 1)
